# lobe system of adult mushroom body

Organism: Drosophila melanogaster
Source: FlyBase phenotype annotations (phenotypic class, or the anatomical structure affected)

The adult mushroom body lobe system consists of a dorsal branch composed of two intertwined lobes (alpha and alpha') and a medial branch consisting of three parallel lobes (beta, beta' and gamma) (Aso et al., 2014). The lobes can be divided into layers, which form strata spanning the length of each lobe, and slices, which are full width subdivisions of the length of each lobe (Aso et al., 2014).

Genes whose perturbation gives this phenotype (26):
- EcR (Ecdysone receptor): EcR<GAL4::LBD.hs> PMID:23160410; EcR<A.hs> PMID:23160410; EcR<B1.hs> PMID:23160410
- DAAM (Dishevelled Associated Activator of Morphogenesis): DAAM<Ex4> PMID:35563792
- Mcm3 (Minichromosome maintenance 3): Mcm3<smu> PMID:8790424
- ecd (ecdysoneless): ecd<1> (heat sensitive) PMID:23160410
- Rac1 (Rac1): Rac1<J11> PMID:19422675; Rac1<J11> PMID:38049063
- Dscam1 (Down syndrome cell adhesion molecule 1): Dscam1<6.5.9> PMID:17851526; Dscam1<10.27.25> PMID:17851526; Dscam1<3.31.8> PMID:17851526
- Nrg (Neuroglian): Nrg<892> PMID:8790424; Nrg<ibx> PMID:16268990; Nrg<849> PMID:8790424
- Fas2 (Fasciclin 2): Fas2<e76> PMID:11807033; Fas2<e86> PMID:11807033
- Hrb27C (Heterogeneous nuclear ribonucleoprotein at 27C): Hrb27C<7E7-18> (somatic clone) PMID:26313745; Hrb27C<k02814> (somatic clone) PMID:26313745
- cxb (calyx bulging): cxb<1> PMID:8790424
- Pen (Pendulin): Pen<mbmB> PMID:8790424; Pen<mbmB> PMID:31965871
- ab (abrupt): ab<k02807> (somatic clone) PMID:23160410
- mbt (mushroom bodies tiny): mbt<P2> PMID:9811608; mbt<P1> PMID:9811608
- ap (apterous): ap<KO1> PMID:37804590
- Remo (Remoulade): Remo<1A3> PMID:38049063; Remo<1G9> PMID:38049063; Remo<1G5> PMID:38049063
- ebo (ellipsoid body open): ebo<678> PMID:8790424
- usp (ultraspiracle): usp<GAL4::LBD.hs> PMID:23160410
- ey (eyeless): ey<OK107> PMID:19666017; ey<JD> PMID:11153010; ey<D1Da> PMID:11153010
- inc (insomniac): inc<f00285> PMID:38498719
- mbmC (mushroom body miniature C): mbmC<1> PMID:8790424
- Cyfip (Cytoplasmic FMR1 interacting protein): Cyfip<P760L> PMID:37704042
- mud (mushroom body defect): mud<4> PMID:8790424; mud<1> PMID:8790424
- mbd (mushroom body deranged): mbd<1> PMID:8790424
- Hr51 (Hormone receptor 51): Hr51<Z0001> PMID:20122139; Hr51<X1> PMID:20122139
- mbm (mushroom body miniature): mbm<N337> PMID:15375215
- mbr (mushroom bodies reduced): mbr<1> PMID:8790424

Further genes annotated to more specific terms (58):
mys, Ephrin, Fmr1, PsGEF, ssh, Sema5c, ena, tap, drosha, CG3638, kis, drl, cib, Ten-a, fmb, bwa, Nos, cas, babo, fdl, Tao, Graf, retn, Vap33, Nab2,
bun, Ube3a, Cdc42, fuss, neur, CG13377, eas, dsh, Rpn8, Git, sle, sgl, chic, Mgat1, 14-3-3zeta, SMC1, sick, fne, Eph, dac, dati, plum, Rpn6, FoxP, robo3,
twf, Eip75B, Act5C, Ptpmeg, Lar, tum, CG32572, Wnt5

Identifier: FBbt:00013688
Parent terms: is a lobe system of mushroom body; part of adult mushroom body
Child terms with annotated genes: medial lobe of adult mushroom body (57); vertical lobe of adult mushroom body (41)
